# GTPase inhibitor activity

Organism: Arabidopsis thaliana
Source: Gene Ontology annotations
Aspect: molecular function
Evidence codes: IDA direct assay

Stops, prevents or reduces the activity of any enzyme that catalyzes the hydrolysis of GTP to GDP and orthophosphate.

Genes annotated directly (1):
- GP ALPHA 1 (G protein alpha subunit 1): enables, IDA PMID:19135895

Identifier: GO:0005095
Parent terms: is a enzyme inhibitor activity; is a GTPase regulator activity
